Organism: Homo sapiens
Source: DisGeNET, all sources
Class: Neoplastic Process

Score below 0.1, mostly text-mined (9):
- FHIT (fragile histidine triad diadenosine triphosphatase)
- VHL (von Hippel-Lindau tumor suppressor)
- FLCN (folliculin)
- MYC (MYC proto-oncogene, bHLH transcription factor)
- PTEN (phosphatase and tensin homolog)
- PTPRG (protein tyrosine phosphatase receptor type G)
- SDHB (succinate dehydrogenase complex iron sulfur subunit B)
- BAP1 (BRCA1 associated deubiquitinase 1)
- PTPRT (protein tyrosine phosphatase receptor type T)

Disease: Familial renal cell carcinoma
UMLS: C2931352
